Gene set: TEAD3
Species: Homo sapiens
Database: Harmonizome dataset JASPAR Predicted Human Transcription Factor Targets 2025
Description: TEA domain family member 3. This gene product is a member of the transcriptional enhancer factor (TEF) family of transcription factors, which contain the TEA/ATTS DNA-binding domain. It is predominantly expressed in the placenta and is involved in the transactivation of the chorionic somatomammotropin-B gene enhancer. Translation of this protein is initiated at a non-AUG (AUA) start codon. [provided by RefSeq, Jul 2008] (NCBI Entrez Gene Database, 7005)
Link: https://ncbi.nlm.nih.gov/gene/7005
Set type: transcription factor
Association: target gene-transcription factor associations predicted using known transcription factor binding site motifs
Measurement: association by computational motif search

Genes (1820):
SLC39A13-AS1, H3C7, FMO4, H4C15, MPZ, ZNF284, KLHL22, CT45A8, DDI2, IGSF9, FGD3, MAMDC2, GPC5, KLHL38, GNE, URAD, KIFBP, GIMAP4, SULF1, MBD1, ABCB4, IFI44, RAB33B, DMTF1, SP8,
RBM14-RBM4, OR2T2, KRTAP10-11, GYS2, GANC, PGC, CEP78, CHGA, MAP1LC3C, RGS18, PHGDH, ATRIP, TRIM6-TRIM34, SPANXD, NLRP8, SREK1, OR8B8, BATF3, VPS37C, ROBO1, ZNF630, TAAR2, DEFB127, SMOC1, APELA,
SPANXA2, PPIAL4E, SLITRK4, RPS6KA6, CIB4, GLYATL1B, B3GALNT1, SFI1, FAM236C, FAM236B, OR7A17, ID4, HRNR, FAM234B, SH2B2, OR4C6, IL17B, MUSK, SLC6A4, GPR45, H2BC4, DOC2A, IFITM1, KAT7, KRT80,
CCDC80, CA3, SLC19A1, EWSR1, SERPINA9, EGF, APOF, SH3YL1, TLK1, NEBL, ATP1A4, HPSE2, ARPIN-AP3S2, KISS1, ORM2, FER1L6, IQCF3, FNTA, TRIM75, ZNF132, APOA2, FAM168A, IRF2-DT, SH2D1B, MRC1,
COG3, DDC, TACR1, TNFSF18, CLCN3, GZMH, KRTAP5-11, CYP4A11, POLR1A, STAP1, CROT, MROH9, ZNF765, CD70, SH2D4B, SMIM10L1, TAS2R14, PEPD, RGL4, BTRC, ALG10B, PPP4R3C, NUFIP1, GPALPP1, KRTAP5-7,
ZNF532, IL33, SPANXA1, LYZL4, CATSPER4, ZC3H11C, CLEC10A, MGLL, ZNF676, GRK1, CLRN2, DDX52, BBC3, RBL1, SUPT5H, RPS16, ZP4, PPIAL4C, PLA2G12B, CT45A7, GSTA1, SMARCD2, PRR20E, PLAC8L1, RSL24D1,
NME9, RNF31, AKR1A1, CADPS2, SPATA9, SSTR1, SLC9B2, RFC5, TKTL1, PCDHA7, RCC1, BPGM, CCN2, PLCL2, PPP4R4, LSMEM1, CTSD, GPD2, POFUT3, CTSZ, OR51T1, OSBP2, NMD3, CTTNBP2NL, NT5C1A,
ERC2, ARAF, DMRTB1, KCTD11, TEAD4, NPEPPS, LRRC4C, ZBED1, DHRSX, SOSTDC1, RACK1, EXOC6, DNAH6, ARL17B, LSM10, PLS1, HMOX1, ROPN1B, GKN1, GZMB, TTF2, NDUFAB1, MAST2, PLS3, PRND,
FBLL1, TACC2, SLC4A5, FGFR4, OR2F2, CRIPT, OR8D2, FAM184B, PLEKHM2, LPCAT2, LECT2, TM4SF1, KRT18, HERPUD2, RNASEK, MMP12, ZNF33A, CCL1, PLAC1, SLC25A36, CACNA1C, INPP4A, PLSCR2, PPP1R3F, COL5A2,
PLIN4, FAF1, EML6, E2F4, CCL22, SOCS4, GKN2, HECA, OR51F2, BLOC1S2, VWA3A, ABCB5, CDH11, SNU13, TEX13D, FUT3, TRIM39-RPP21, UCHL1, TMEM208, CRBN, DESI2, CAV3, PCDHA12, FLNC, RAPGEF3,
SLPI, CBLN2, NPRL3, CDH5, S100A5, MADD, THRA, CCDC39, EDN2, ERVV-1, RARRES2, OR8B2, RNASE12, ALPP, OR7A5, PPIP5K1, ANKRD29, KCNQ4, MAGEA1, OR9A4, ZNF23, CLN8, IQCF1, RHOXF1, CFH,
RIMS3, MED12, ATP13A4, TECTA, IFI44L, KRTAP11-1, SPATA2, BABAM1, FIBIN, SMU1, LEUTX, ZNF726, GJB4, PRPF38B, TRIM36, G3BP1, NGEF, EXPH5, ANKRD1, SLC7A14, UQCRHL, KIAA1143, VSNL1, RBP5, SLC16A6,
KRTAP10-7, ADAP1, MATN3, RNF141, GPR21, POTEM, TAF12, SPINDOC, IFI16, CLDN2, NOAZFP, ZNF317, MPP3, ZNF550, IQCF5, ALDH1A2, NCOA3, TMEM8B, FAM47E-STBD1, NAT8, H2AC11, ATOH8, ABCG1, APOBEC3B, FNDC7,
SMYD1, OR13C2, SPX, CYTIP, ADH1B, LEAP2, MARCHF9, LCE3D, NCF2, SGMS2, PPM1D, PRIM1, ZNF396, UBE2Z, CLEC3A, GPT2, TSHR, ZNF623, CSDE1, MYOZ2, FBXO40, PDCD1LG2, AGER, CELA2A, SERPINA7,
SLC35A2, DDX11, SAXO5, NR2E3, ZNF234, PANX3, PPIL4, GPR27, DUSP10, SLC30A10, ORM1, AKR7L, DSPP, CDPF1, ZFP42, REPIN1, PLAC8, OR13C9, SMLR1, LIPN, NCAPH, TBCA, EIF4A2, CES5A, OR5B12,
LAMA4, SLC9A4, GLP2R, GSG1L2, LGALS3, CEP85L, OR2G3, UGT2A2, ZSCAN20, FMNL2, SOD3, WNT1, CMPK1, LRRC15, ATP11C, TDO2, ZNF543, SERINC3, RHBDD3, CLDN14, SLFN12L, AGR2, NSD3, MEX3C, ACOT6,
FCGR2B, SIK3, TM6SF2, ZDHHC22, SERPING1, TMEM213, FAM25G, MYH1, SCGB1C2, AKAP6, RIPK3, LCOR, NANOS2, NSG1, CST3, PRB4, PTPRU, ECD, ETV3L, CHURC1-FNTB, PRSS2, AADACL2, PRH1, NECTIN4, FFAR3,
OAS3, AK1, CCNG1, RAPGEF4, SLC10A4, PIMREG, DISC1, ENO4, POU2AF2, ZNF428, OR2T4, GALNT18, AARD, PRKAR1B, RALGAPB, ZHX2, OR5K2, SEC61A1, CD163, TRIM51G, CLEC5A, OR5B21, LRRC17, TMSB15B, KRT28,
SLC38A8, PNISR, CSRNP2, RPP38, SCD, RPLP1, MSANTD3-TMEFF1, ENTHD1, EMX1, CCL26, TMC2, SWSAP1, PSTK, METTL25, HLF, ZNF212, RPIA, EIF2AK3, ZIK1, WNT5A, ZFX, DDR2, OR11H2, ERG28, RHEX,
OR2D2, TSPY2, MAGEA4, MYH4, VCF1, FCGBP, VSIG2, LHX6, GRAP2, IZUMO1, SMARCAD1, SPINT1, SLC22A9, ZBTB40, HBP1, OARD1, PPP3R1, NLGN4Y, FYB2, OR5AS1, OR5B3, B3GNT2, HSPA1A, PCDHA6, CPA4,
GATAD2A, KRTAP2-2, DUSP28, HMGB3, TSPAN32, MMAA, SLC25A52, KCTD3, ADSS2, OR2H2, SPAM1, PRP4K, FAM47A, ABCA13, RHOT1, TCF21, CAV1, PTPRN, MPV17, NEK1, PLCXD1, LILRA1, NSF, SLC15A5, VPS72,
TTC33, SPRR5, TMEM81, RPL4, SP100, MTHFD2L, SLC5A12, ERLN, RASD2, RXYLT1, MRO, GLRX5, HPDL, MYH16, MORC1, GSTA2, SVOP, FA2H, LLGL1, ZNF224, CCZ1B, FAM114A2, MFAP3, LRRN4CL, ADAP2,
TEFM, SNRPG, HSD17B4, SH3BGRL, PHLDB1, RRAS2, PRNP, TAS2R8, BPI, XRCC5, ASAH2, RBP3, IZUMO2, LMOD3, PRPS1L1, FOXO3B, OR1C1, RNASE1, NTNG2, OR52A1, HERC6, DIRAS2, SPPL2B, LSM7, PRKG2,
OR5T1, TMEM9, UBA5, SLAMF8, GATA4, ETNK2, GATD3, MYD88, POTEH, OR2J3, BNIP1, LRRC69, PPIAL4A, OR1N1, NXF2B, HTR1F, TOX4, VEGFA, UBE2I, IL34, CACNA1D, GLIPR1L2, CTDP1, WTIP, TNP1,
CA14, IL5, CPNE8, MYH7, TEX28, UMOD, MYH14, SLC15A2, TSEN15, SYS1, SMC5, CFAP97D2, FITM1, COPS3, TIMM10B, ARFIP2, FASN, CLEC6A, ZBTB42, ZFAND6, LY6G6F, LDHB, AP1M1, RIMBP2, A1CF,
MYOF, TRPC4, PSPN, PIM2, MIOS, AKR1C1, KRTAP10-8, FABP4, EHBP1, RNF144B, ZBTB37, ZNF671, CLCN7, RBM15, ZNF763, HSH2D, UTP14C, PALMD, TJAP1, HIP1, DYNLRB2, ZBTB38, SLC47A2, ALOXE3, OR14I1,
ATOSA, PCDHGB7, RHOD, SCAI, CNTN4, ATP10A, OOSP1, RAP1A, KLHL15, JADE2, RAD23B, GPAM, SMPD3, RIPPLY2, BTNL8, TEX13B, OR1A1, VCPIP1, HERC3, CLPX, CHUK, OR6J1, AAK1, SH2B3, NREP,
TEK, CSE1L, IL23R, CYP27B1, PTH2R, DNAAF10, ZNF329, OTP, KCNJ15, OR8A1, MS4A3, YWHAE, EPHX2, SCUBE2, HEPHL1, TRAPPC2L, WNT2, NDUFAF3, PSMB4, FZD6, ESR1, INSYN2B, RXFP1, ATAD3B, SUN3,
CEACAM21, MAT2A, NRAS, NDUFC2, SLC30A9, EXT1, POFUT2, AZGP1, AGXT2, DTNA, SOAT1, TGFB2, TBC1D21, FBXO46, TREML1, CNTNAP1, PKDCC, TRMT9B, SEPTIN2, F2RL1, FNDC5, SLFN12, GAS2L3, ZNG1F, LOC100288966,
SLC38A1, CRTAM, METTL16, PPP1R27, OR8G1, ADCY6, MEGF10, SPATA16, AKR1C3, MLH1, EPM2AIP1, ATP13A3, GRM3, LRRC8C, SYNPR, ITGAD, YTHDC2, APOL2, CLCF1, CDH20, FAN1, TAS2R19, CST9L, CERS6, QRFP,
ISCA2, BGN, MAP3K19, ABL2, RBM22, NDST4, HOXD11, RPUSD3, COMMD3-BMI1, PARP2, ADAMDEC1, CLEC18C, FSCB, TGM2, KRT7, OR52L1, USP25, TRIM49B, TRIM49C, BANF2, UNC13D, DTNBP1, ADH7, FOXD4L4, FOXD4L3,
PPP1R15A, RCAN3, HNRNPA1, CBX5, SEMA5B, TUBGCP3, PLAAT2, SPATC1, CR1, SELENOP, RGS9BP, EVX1, EXT2, PIAS2, MTERF1, PLPPR4, POLR2H, CSTF2T, FRMD4A, CCRL2, NNAT, FPGT-TNNI3K, SCN1A, RBM33-DT, PLA2G2A,
BTNL2, DNA2, DLAT, TCF7L2, SLC25A38, TAAR6, ATG7, SLC23A3, RIPK2, IL4, GPR132, ITGA1, PELO, FAM13B, MMS22L, RCBTB1, KEL, OR3A1, CSMD3, SRRM1, GJA9, DEFB125, EZH1, CBL, PAFAH1B1,
REXO2, NEMF, ASH2L, DIAPH1, ENAM, RTL3, PCDHA5, FER, FAM111A, FGL1, HIGD1B, CDC16, PIP5K1A, WFDC6, CYP2U1, FSHR, RMDN2, ZNF160, SMN2, SMN1, ELP6, WDFY2, NHSL2, CD226, TCL1A,
ACTN4, CHRDL2, KCNC2, C5AR1, PDPK1, RNASE13, GFAP, SORBS2, KCNJ13, SPACA6, AKAP11, CCDC185, HSD11B1, MSR1, OR51D1, PBX4, OR4N4, DYNLT5, OR4N4C, CREBL2, IGF2R, GCSAML, AP1G2, MRPL3, ARMC5,
KCNK18, RIOK3, ZNF662, PSMC2, MAGEB6, KLK6, ACSBG1, LEPROTL1, PECAM1, FGF11, ABCA9, CLDN10, MOGAT3, DNAI1, CLUL1, SMTNL2, EPHA10, FTSJ1, TMEM242, NRXN2, APOA1, ALDH8A1, SMIM3, ASCC3, PBOV1,
GNAI2, ALKBH6, H2BC15, TMED6, MCMDC2, SLC10A6, CFAP206, CYB5R1, MPEG1, TTC21A, ZNF695, CORO1C, MBD3L4, HDAC2, ZNF28, CDK2, CYP1A2, ZNF461, DBN1, OGN, GLYCTK, CRTC1, SPEF1, TAGLN, MSL3,
TIMP4, TRMT112, NLRP2, PRDX5, TBR1, NUDT7, FREM1, ZAP70, PFN4, TMBIM4, CORIN, KIF2A, HMGCLL1, ARMC2, PRAMEF1, NPIPB13, GAL3ST1, SUN5, ZNF275, CMTR1, ZNF438, PCDH20, GPX6, RFESD, WWTR1,
FAM204A, PRR11, NFU1, DEFB118, LIN54, PDS5B, TNNI3, IGFBPL1, TKFC, FDCSP, ZNF761, PTGER1, TP53RK, STK25, KLRK1, AMN, KIAA0408, PXK, C2CD4D, NACC1, HOPX, ZNF530, CT55, HELQ, PPBP,
CNKSR3, ZNF510, IFNB1, GALNT3, SPACA3, RASGRP3, SLC40A1, TBCEL, VSIG10L, SVEP1, LINC02854, UBE2QL1, TECRL, SLC25A2, POLD4, B3GALT4, MS4A4A, VPS4B, CCDC9B, TEAD1, OR13C5, NT5E, HBB, SIM1, CRCT1,
HSPA12A, THSD1, BARHL1, SORD, FAM181A, SPRTN, DIDO1, GJA3, GRAMD2A, ATP6V1F, ZBED6, ZC3H11A, STX7, ASB12, CCNG2, TMEM259, LYPLAL1, UBASH3A, WDR83OS, CCL28, HOMER2, MAP1LC3B2, CARD16, MYBPH, ZNF226,
RNF180, GRID2, BANP, PEDS1, SPRYD3, CSF2, TTYH1, PDF, PCBP2, ZSCAN26, CAMK2A, GART, SON, OR6B3, UBC, MCOLN2, SFT2D2, PCDHGB4, TNFRSF1A, TRAF3IP3, HINT1, PPP3CA, PATL2, DNAJB14, SCN4B,
GLMN, LIPE, SNCG, MB, DPYD, VIL1, TMEM272, FGGY, ARPP21, IFIT1, SHLD2, MSLN, MAP4K2, RNF150, WFDC10A, BOC, CSPG4, KCND2, FAT4, FABP12, PLCB4, TUBB8, SCYGR5, ZBTB1, ZBTB48,
KRT26, DRD3, SPATA24, TAS2R46, TMEM95, NPC2, ZNF514, ZNF2, RAD9A, TAF15, DPT, NSUN3, FAM89B, CLEC1B, EPDR1, FBXW8, EIF2D, KCNIP1, DUSP19, TSPO2, URB2, OR8B3, ACSM2B, ECHDC1, TBC1D31,
LACTBL1, DBT, TOP1, NUP160, DEFB113, INPP5B, ZFP36L1, POLR2I, DEFB4A, SPMAP2, SPRY3, TEX15, CDYL, LIPK, TBC1D8B, NFKB1, MAB21L1, ARHGEF12, GPAT2, GK3, PAX4, A2M, BPHL, TP53I3, SEC24B,
CCDC158, PHC1, NKIRAS1, SCN8A, RASSF3, ENDOU, TINAGL1, ALDH3A2, ARAP3, EDA, PLOD2, LMTK3, HMG20A, SPATA45, SLC25A28, GRM1, MPPED1, CHURC1, EPPIN, EPPIN-WFDC6, MED6, CDC42SE2, HNRNPC, CCKAR, N4BP2,
SNURF, ETV1, ODF4, EDRF1, CCDC43, PDE1A, TMPRSS4, NUDT3, OR2H1, OR11A1, MYOC, ITGB1, LTBP4, RCOR2, GPR88, MS4A6E, TMTC4, OR2Z1, SFXN3, PLEKHA3, BCAT2, CDC7, COXFA4, BAAT, SCGB2A2,
STARD10, TAS2R10, SFMBT2, SCN2B, PPP1R36, IFNL2, ZRSR2, SOD1, ADAM18, CAPZA2, SPNS1, NAB1, MMP27, CFHR4, ADGRL4, ERVMER34-1, SIL1, CCDC106, DOCK10, NECAP2, UBE2E2, IGSF23, MASTL, PHF8, TAPT1,
DGKB, PAX7, NPM3, SPANXN5, TBC1D3I, GTF2H2, SEMG2, FANCB, OR52K1, CNNM2, RGPD6, MROH7, MRS2, VMO1, TTC14, SLC45A1, FHIP2B, RALGPS1, ANXA13, SEC16B, GK2, STEAP1B, NAIP, TXN2, KRTAP5-3,
ABCD4, RGL3, SMIM10L2B, GNG11, ALPK2, OR52R1, GAPDHS, CRISP2, F11R, IL36B, ABHD17C, RAB43, PRSS58, DNAJA1, APTX, NPAS3, KBTBD6, OR5D14, PSMB9, MTFR2, VGLL2, ESCO2, RBM34, TRPC6, DHX37,
RTF1, DHPS, IFTAP, TOR2A, PARP14, FBN2, MAGEC3, GSTCD, NUTM2G, SLC17A7, FSBP, SLC5A4, DMAC1, HEMK2, DCAF8L2, MAPK4, EYS, TIPE1, PLGLB1, SLC35F4, RAB3C, GJA5, STMND1, NOTCH2, CXCL10,
PATE4, SFXN1, CAPN11, CFAP126, LVRN, PIR, PRAMEF26, RAMP3, ARRB1, RHOJ, HEATR9, ANKEF1, NT5DC2, QRSL1, RTN4IP1, PALLD, SERPINB2, FAM229A, RPS6KA4, RPL3, OGFOD3, CDRT15, HEXD, SLFN11, OSBPL5,
AADAC, PLPP6, SMIM36, NEXN, APOD, PTGES, LIMCH1, DAPK3, LGALS9C, KIFC1, RHD, MINDY4, PTCD1, ATP5MF, ATP5MF-PTCD1, KIFC3, PPP1R26, HOXB7, VAT1L, OR2AK2, RHOBTB2, SNRPD2, KRT75, QPCTL, CIROZ,
LAMC1, TAS2R38, TEF, PDYN, TSPEAR, SLC22A10, OR4M2B, ERGIC3, ACOX3, WBP11, ADIPOQ, ITGB7, TNFAIP6, GLCCI1, OR11H1, BEST1, OR11H12, NHS, PRRT3, UBAP2L, DAW1, HNRNPK, FHL5, TCHH, GJA4,
SCRN1, ZNF814, BBS10, NVL, ADCK5, ANKAR, MUC16, ZNF300, NAALADL1, NR1H3, LINC02762, YIPF3, TACR2, ABCC5, USP29, TBC1D22B, SMAP2, MYO3B, ATP2A2, COMMD8, LRRC3B, BET1, BBIP1, ZBTB3, SRSF3,
NR2F1, ZMAT5, EIF3J, PTGIR, SMYD2, ABHD5, INSL6, TRMO, PITX3, OLFM1, TMEM181, ZNF112, ZNF256, PROX1, OR4D5, CEACAM4, DEK, URB1, LZTS3, CYP1B1, SCAND1, SCEL, STX4, GYG2, SOST,
HSD17B14, TMEM219, WFDC12, UBR1, USP54, AFM, ADAMTS15, KRTAP26-1, ALDH3B2, CLEC4M, ZNRF4, CNMD, CDR2, CHRNA1, KCNE2, CBFA2T3, ING3, YLPM1, CCL4, SEC22A, SNX12, ATXN7, UGT1A9, TRIP4, PCLAF,
TFE3, PM20D1, CLPTM1L, ERBB3, LYSMD1, OR13H1, TCP11X1, MCM8, BZW2, ATP5MG, LINC02268, GPBAR1, HAPLN2, NICN1, TMSB15C, AMTN, ULK1, CFAP144, MMP14, UHMK1, SSR2, BRMS1L, ATP6V1G1, GHR, TFF3,
NDUFB6, SLC7A8, OR10AD1, GALNTL6, MRPL43, SMIM31, NDRG1, CDC42EP4, KLF17, TLX1, UGT1A6, MARK1, DPEP3, HDAC3, MGAT4A, ANAPC15, SGIP1, CHRM3, GUCA1C, FPR2, PAPPA2, OR1R1, MIPEP, KRT84, DNASE1L3,
OR2L2, IL24, CRIP3, TBC1D3G, DUT-AS1, CORO7-PAM16, ACD, PUF60, NFE2L1, VN1R4, GINS1, ABHD12, L3MBTL2, SRGAP2C, NDUFV2, MDFIC, BACC1, LRP12, PDE12, AIF1, UBE2D1, ZNF93, GNB5, CEACAM5, ZNF213,
FAR1, NOB1, CCDC157, SF3A1, MYL4, EXOC3L1, MARCHF7, B4GALNT4, RPGRIP1, SYTL2, GBP1, ASB17, ZEB1, ZSCAN30, SLC43A3, PLK3, FAM90A10, FAM90A19, MAGEB1, GDE1, RING1, GPX8, POMK, MRPL42, SLC25A16,
COMMD3, CACYBP, GPIHBP1, THEMIS, MT1B, HDAC9, LRRC3C, OR51B6, TRIM49D2, TMEM176A, BTN3A3, SRXN1, ITIH2, TMEM63A, KRTAP27-1, NUTM2D, NUTM2B, NUTM2A, SMCO3, ZNF704, GAGE10, OR51I2, KRT39, PSMA5, OR2M2,
XIRP2, IL18RAP, ADAMTS19, OR4C15, OR52E4, SPCS1, SLC17A1, DEFB114, CUL1, PLA2G3, SP140L, PHGR1, POU6F2, TMPRSS3, PKP3, DEFB130A, DEFB130B, ATP1B1, PNPLA4, SMIM29, ACTR3, HDX, TRPM8, FILIP1L, GPSM3,
CD3D, KRT20, MYH10, ATP6V0E2, CAPN8, TBC1D19, PPME1, TMOD4, ACTBL2, CC2D1B, OLFML2A, SRRM3, CCDC125, PPL, SCAF8, SPINT4, NR3C1, CPB2, PTPRB, ZNF772, LIN37, HLA-G, DAPL1, DACT1, LHFPL5,
PLXNC1, GAD1, OR52M1, UNC5CL, BMP6, RAB1A, CRYBB3, GUCA1ANB-GUCA1A, ZNF593, UGT1A8, CXCR4, SPMIP11, SEMA3A, TNNI1, RPS27, NOC3L, HAVCR1, SPATA31E1, PSMD5, SSBP1, HCCS, AMELX, XIAP, TCEAL7, ACSBG2,
TRMU, FAM117A, GAN, GJA8, GINS2, RHBDD1, PTGR1, DNMBP, MYOM3, COLQ, RAB27B, PKD1L2, CD53, BAX, CRABP2, POLR3D, SLC39A10, CERS2, DEFB119, DMD, OR2AG1, LAG3, PTCD3, AHNAK, MKRN2OS,
PKIA, SGO1, DCUN1D1, KRTAP6-3, MDFI, NPNT, SRCIN1, MICB, TNMD, DNPH1, STAT2, CCDC66, GPHB5, RIMKLB, GRK7, ATE1, MYH7B, SLC37A4, SCGB1D4, FAM81B, OBP2A, PRRG3, POLG2, TRDMT1, RHOB,
TRIM15, NXPE4, SRPK2, LDAF1, TEX11, GMNN, INSL5, KDM8, TRMT10C, PEX26, C1D, PGLYRP4, CSAG3, PSG5, KRTAP20-4, SLC16A1, ENPP5, MIER2, OR4F3, WDPCP, SRSF11, LRRC40, TGM3, CT45A5, NOXRED1,
PTMA, EID3, PIKFYVE, YIF1B, BRD1, GTF2E2, UTF1, SINHCAF, DHX36, OPN1MW3, COX7C, GABRB3, CLEC12B, CCDC152, COL14A1, GPRC6A, OR4C13, CLDN5, RAD51, SERPINH1, PRR5L, CCDC198, SAP30, ITM2C, TMEM171,
TAAR9, COQ5, RPS15, MTHFD1, DYNC1I2, CLNS1A, LRIT2, ATIC, SP7, ZNF808, OR1L8, DCBLD1, ZNF304, LRRC9, OR10J1, PSG4, CHCHD2, SERPINE3, ZNF253, MTRF1, ERICH5, PDGFRB, TXLNG, KIF1A, SRFBP1,
ZNF697, LAPTM5, MOCOS, IFNA8, TUBB, NPIPA8, ZNF613, CNPY2, GCLM, RPS27A, OR51Q1, LSR, MED9, HIF1AN, DPPA2, CLIC4, PSORS1C1, PLEKHB1, TBL1X, MVB12A, BST2, RP1L1, ACLY, GSX2, ODAD4,
HSPA13, SYK, CILK1, FAM90A13, FMOD, ZNF333, ACADVL, DMRTC1B, ADGRE3, ANKK1, OSTC, ZNF331, NXPE1, LZTR1, GKAP1, OR9G9, MAP3K12, ARMS2, COPS2, MRPL13, TMEM161A, AK8, GRM4, TAS2R3, LRIG2,
OAT, PTPN7, IFRD2, FGF13, IL18, LRSAM1, RNF222, ARMCX2, ZNF804A, ALKBH1, SLIRP, ZKSCAN2, PMM1, LRFN3, AMPD2, SAA2, UQCC4, NCBP1, TSTD2, UBAC1
